# MP_JOINT_SWELLING

Organism: Mus musculus
Source: MSigDB 2026.2.Mm, Mammalian Phenotype Ontology

enlargement of the joints, usually due to an accumulation of fluid

Members (7):
Fas Ids Il6st Mmp9 Plat Prg4 Zap70

Exact source: MP:0002936
